Organism: Homo sapiens
Source: GenCC gene-disease validity submissions

Genes (1):
- GFM2 (GTP dependent ribosome recycling factor mitochondrial GFM2): moderate (autosomal recessive, Ambry Genetics); limited (autosomal recessive, Labcorp Genetics (formerly Invitae)) PMID:22700954 PMID:26016410; supportive (autosomal recessive, Orphanet) PMID:22700954 PMID:26016410; strong (autosomal recessive, PanelApp Australia) PMID:22700954 PMID:26016410

Disease: combined oxidative phosphorylation deficiency 39
Identifier: MONDO:0032726
